Relations of Homo sapiens FJX1 in curated interaction databases, through Pathway Commons

FJX1 interacts with CCL3 (BioGRID) [PMID 33961781]; DKKL1 (IntAct/BioGRID) [PMID 21988832]; PIGN (IntAct/BioGRID) [PMID 21988832]; TMEM59 (BioGRID) [PMID 33961781].